GO term: kininogen binding
Species: Homo sapiens
Database: Gene Ontology annotations
Description: Binding to a kininogen, a kinin precursor.
Identifier: GO:0030984
Parent terms: is a protein binding
Aspect: molecular function
Evidence codes: IDA direct assay; IEA electronic annotation

Genes annotated directly (2):
- CTSH (cathepsin H): enables, IEA
- C1QBP (complement C1q binding protein): enables, IDA PMID:8662673
